CTU1 (Homo sapiens): relations recorded in curated interaction databases

CTU1 interacts with ACBD6 (BioGRID) [PMID 33961781]; AIFM1 (BioGRID) [PMID 33961781]; AKAP7 (BioGRID) [PMID 33961781]; ARSA (BioGRID) [PMID 33961781]; CBR1 (DIP) [PMID 21209336]; CCDC107 (BioGRID) [PMID 33961781]; CCNJL (BioGRID) [PMID 26186194]; CETN1 (IntAct/BioGRID) [PMID 28514442, 33961781]; CHCHD4 (BioGRID) [PMID 33961781]; CHIT1 (BioGRID) [PMID 33961781]; CIAO1 (BioGRID) [PMID 23891004, 37689310]; CIAO2B (BioGRID) [PMID 23891004]; CSE1L (DIP) [PMID 21209336]; CTU2 (IntAct/DIP/BioGRID) [PMID 19017811]; CUL3 (BioGRID) [PMID 35563538]; DCAF4 (BioGRID) [PMID 33961781]; DDX6 (DIP) [PMID 21209336]; DNAAF10 (BioGRID) [PMID 28561026]; ECHDC2 (IntAct/BioGRID) [PMID 26186194, 28514442, 33961781]; ECM1 (BioGRID) [PMID 33961781]; EDAR (BioGRID) [PMID 33961781]; ELAVL1 (DIP) [PMID 21209336]; ELP1 (DIP) [PMID 21209336]; FAXC (BioGRID) [PMID 33961781]; FBXO2 (BioGRID) [PMID 33961781].
CTU1 interacts with FHL5 (IntAct/BioGRID) [PMID 26186194, 28514442, 33961781]; FKBPL (IntAct/BioGRID) [PMID 28514442]; FLII (BioGRID) [PMID 33961781]; GAN (IntAct/BioGRID) [PMID 28514442, 33961781]; GIP (BioGRID) [PMID 33961781]; GPSM3 (BioGRID) [PMID 33961781]; GRN (BioGRID) [PMID 33961781]; HHIPL1 (BioGRID) [PMID 33961781]; HPX (DIP) [PMID 21209336]; HS1BP3 (BioGRID) [PMID 33961781]; HSPA1A (DIP) [PMID 19017811]; HSPA1B (IntAct/DIP) [PMID 19017811]; HSPA4 (BioGRID) [PMID 19017811]; IL25 (BioGRID) [PMID 33961781]; KCTD17 (BioGRID) [PMID 33961781]; LBHD1 (IntAct/BioGRID) [PMID 28514442, 33961781]; LCN2 (DIP) [PMID 21209336]; LDLRAD1 (BioGRID) [PMID 33961781]; LOXL3 (BioGRID) [PMID 33961781]; LTBR (BioGRID) [PMID 26186194]; MAGEA1 (IntAct/BioGRID) [PMID 26186194, 28514442, 33961781]; MFAP5 (BioGRID) [PMID 33961781]; MINDY2 (BioGRID) [PMID 26186194]; MMS19 (BioGRID) [PMID 22678362]; MOCS3 (DIP) [PMID 21209336].
CTU1 interacts with MYCL (IntAct/BioGRID) [PMID 28514442, 33961781]; NSUN2 (DIP) [PMID 21209336]; NUP160 (DIP) [PMID 21209336]; NXF1 (DIP) [PMID 21209336]; NYX (BioGRID) [PMID 26186194]; OGT (DIP) [PMID 21209336]; P4HA2 (IntAct/BioGRID) [PMID 28514442]; PBXIP1 (BioGRID) [PMID 33961781]; PLA2G10 (IntAct/BioGRID) [PMID 28514442, 33961781]; PLEKHA4 (BioGRID) [PMID 31091453]; PRAMEF9 (BioGRID) [PMID 33961781]; PRKN (BioGRID) [PMID 35256949]; PRPF8 (DIP) [PMID 21209336]; RAB24 (BioGRID) [PMID 33961781]; RAB40C (BioGRID) [PMID 33961781]; RANGAP1 (DIP) [PMID 21209336]; RAP2A (BioGRID) [PMID 33961781]; RNF20 (DIP) [PMID 21209336]; RP2 (IntAct/BioGRID) [PMID 26186194, 28514442]; S100A2 (BioGRID) [PMID 33961781]; S100B (BioGRID) [PMID 33961781]; SCPEP1 (BioGRID) [PMID 33961781]; SCRN1 (IntAct/BioGRID) [PMID 28514442, 33961781]; SERBP1 (DIP) [PMID 21209336]; SLC31A1 (BioGRID) [PMID 33961781].
CTU1 interacts with SLURP1 (BioGRID) [PMID 33961781]; SNX11 (BioGRID) [PMID 26186194]; SPHK1 (BioGRID) [PMID 33961781]; SPINT2 (BioGRID) [PMID 26186194]; TF (DIP) [PMID 21209336]; THUMPD3 (IntAct/BioGRID) [PMID 28514442, 33961781]; TINAG (IntAct/BioGRID) [PMID 28514442, 33961781]; UPF1 (DIP) [PMID 21209336]; URM1 (IntAct/DIP/BioGRID) [PMID 19017811, 21209336]; UROS (BioGRID) [PMID 26186194]; USP15 (DIP) [PMID 21209336]; USP47 (DIP) [PMID 21209336]; VASP (IntAct/BioGRID) [PMID 26186194, 28514442, 33961781]; VWCE (IntAct/BioGRID) [PMID 28514442, 33961781]; ZNF414 (BioGRID) [PMID 33961781]; ZNF444 (BioGRID) [PMID 33961781]; ZNRD2 (BioGRID) [PMID 33961781].